Organism: Homo sapiens
Source: Harmonizome dataset JASPAR Predicted Transcription Factor Targets
Set type: transcription factor
Association: target gene-transcription factor associations predicted using known transcription factor binding site motifs
Measurement: association by computational motif search

Genes (35):
ATP6V1G2-DDX39B BRD2 CYP21A2 DDX39B EHMT2 FCGR1BP FLOT1 GNL1 GPHRB GTPBP6 HCG26 HCP5 HLA-E LINC00685 LOC401242 LSM2 MILR1 MIR3648-1 MIR3687-1 NBPF14 NEU1 PRRC2A REXO1L1P REXO1L2P RFLNB
RNF39 SLC25A26 TCF19 TNF TNXB TRIM26 TRIM40 VARS1 WASHC2A ZFP57

Gene list: PLAG1
pleiomorphic adenoma gene 1. Pleomorphic adenoma gene 1 encodes a zinc finger protein with 2 putative nuclear localization signals. PLAG1, which is developmentally regulated, has been shown to be consistently rearranged in pleomorphic adenomas of the salivary glands. PLAG1 is activated by the reciprocal chromosomal translocations involving 8q12 in a subset of salivary gland pleomorphic adenomas. Three transcript variants encoding two different isoforms have been found for this gene. [provided by RefSeq, Jul 2008] (NCBI Entrez Gene Database, 5324)
Link: http://www.ncbi.nlm.nih.gov/gene/5324
